Relations of Homo sapiens DNAJB11 in MSigDB transcription factor motif sets, through Pathway Commons

DNAJB11 has its expression controlled by PCBP1.